Organism: Mus musculus
Source: Gene Ontology annotations
Aspect: molecular function
Evidence codes: IBA biological aspect of ancestor; IDA direct assay; IEA electronic annotation; ISO sequence orthology; TAS traceable author statement

Genes annotated directly (1):
- Uox: enables, TAS PMID:11461119; IDA (part of AMP catabolic process) PMID:16462750; IDA (part of dGMP catabolic process) PMID:16462750; IDA (part of GMP catabolic process; occurs in peroxisome) PMID:16462750; 16 more

GO term: urate oxidase activity
Catalysis of the reaction: urate + O2 + H2O = 5-hydroxyisourate + H2O2.
Identifier: GO:0004846
Parent terms: is a oxidoreductase activity, acting on other nitrogenous compounds as donors, oxygen as acceptor
